# axonal growth cone

Organism: Xenopus tropicalis
Source: Gene Ontology annotations
Aspect: cellular component
Evidence codes: IBA biological aspect of ancestor; ISS sequence or structural similarity

The migrating motile tip of a growing nerve cell axon.

Genes annotated directly (1):
- flrt3 (fibronectin leucine rich transmembrane protein 3): located in, ISS

Genes annotated directly: is active in, IBA (5):
- cobl (cordon-bleu WH2 repeat protein)
- LOC108645698 (shootin-1-like)
- myo10.2 (myosin 10, gene 2)
- myo9a (myosin 9a)
- shtn1 (shootin 1)

Identifier: GO:0044295
Synonyms: axon growth cone
Parent terms: is a growth cone
